Acetazolamide
Homo sapiens, Harmonizome dataset CTD Gene-Chemical Interactions

A thiadiazole that has formula C4H6N4O3S2. (Chemical Entities of Biological Interest Ontology, CHEBI_27690)

Link: http://ctdbase.org/detail.go?type=chem&acc=D000086
Set type: chemical
Association: gene-chemical associations by manual literature curation
Measurement: association by literature curation

Genes (8):
CA9, AQP1, CA2, CA3, CA1, UMOD, CASP3, CA12
